# X-linked hypophosphatemia ORPHA:89936

Organism: Homo sapiens
Source: Enrichr library Orphanet Augmented 2021
Set type: genes associated with a disease
Resource: http://www.orphadata.org/

Genes (101):
- ABCA12 (ATP binding cassette subfamily A member 12)
- ADGRF1 (adhesion G protein-coupled receptor F1)
- AFAP1 (actin filament associated protein 1)
- AL356053
- ALCAM (activated leukocyte cell adhesion molecule)
- AMIGO2 (adhesion molecule with Ig like domain 2)
- ANKIB1 (ankyrin repeat and IBR domain containing 1)
- ANKRD42 (ankyrin repeat domain 42)
- ARHGEF28 (Rho guanine nucleotide exchange factor 28)
- ARSJ (arylsulfatase family member J)
- ATL3 (atlastin GTPase 3)
- ATP6V0A4 (ATPase H+ transporting V0 subunit a4)
- BBOF1 (basal body orientation factor 1)
- BBX (BBX high mobility group box domain containing)
- BLZF1 (basic leucine zipper nuclear factor 1)
- CARMIL1 (capping protein regulator and myosin 1 linker 1)
- CCDC190 (coiled-coil domain containing 190)
- CCDC191 (coiled-coil domain containing 191)
- CD109 (CD109 molecule)
- CD44 (CD44 molecule (IN blood group))
- CEP126 (centrosomal protein 126)
- CFAP206 (cilia and flagella associated protein 206)
- CFAP45 (cilia and flagella associated protein 45)
- CLCA2 (chloride channel accessory 2)
- CLIP1 (CAP-Gly domain containing linker protein 1)
- CLIP4 (CAP-Gly domain containing linker protein family member 4)
- CPA4 (carboxypeptidase A4)
- CPLANE1 (ciliogenesis and planar polarity effector complex subunit 1)
- DAW1 (dynein assembly factor with WD repeats 1)
- DNAH11 (dynein axonemal heavy chain 11)
- DNAH12 (dynein axonemal heavy chain 12)
- DNAH5 (dynein axonemal heavy chain 5)
- DNAH7 (dynein axonemal heavy chain 7)
- DNAI4 (dynein axonemal intermediate chain 4)
- ELK3 (ETS transcription factor ELK3)
- ENKUR (enkurin, TRPC channel interacting protein)
- ERBIN (erbb2 interacting protein)
- FANK1 (fibronectin type III and ankyrin repeat domains 1)
- FBXW10B (F-box and WD repeat domain containing 10B)
- FMO6P (flavin containing dimethylaniline monoxygenase 6, pseudogene)
- FUT8 (fucosyltransferase 8)
- GBP3 (guanylate binding protein 3)
- GPR87 (G protein-coupled receptor 87)
- GPRC5A (G protein-coupled receptor class C group 5 member A)
- HIF1A (hypoxia inducible factor 1 subunit alpha)
- IFNE (interferon epsilon)
- IFNWP19 (interferon omega 1 pseudogene 19)
- IL6ST (interleukin 6 cytokine family signal transducer)
- INPP4B (inositol polyphosphate-4-phosphatase type II B)
- ITGA2 (integrin subunit alpha 2)
- ITGA3 (integrin subunit alpha 3)
- JHY (junctional cadherin complex regulator)
- KLHL5 (kelch like family member 5)
- KRT15 (keratin 15)
- KRT4 (keratin 4)
- KRT80 (keratin 80)
- KRT87P (keratin 87, pseudogene)
- MAP4K5 (mitogen-activated protein kinase kinase kinase kinase 5)
- MARCHF10 (membrane associated ring-CH-type finger 10)
- MMP13 (matrix metallopeptidase 13)
- MROH9 (maestro heat like repeat family member 9)
- MYOF (myoferlin)
- NCOA3 (nuclear receptor coactivator 3)
- NEK10 (NIMA related kinase 10)
- NEK11 (NIMA related kinase 11)
- NT5C1B (5'-nucleotidase, cytosolic IB)
- NT5E (5'-nucleotidase ecto)
- OSBPL10 (oxysterol binding protein like 10)
- OSMR (oncostatin M receptor)
- PHEX (phosphate regulating endopeptidase X-linked)
- PRSS23 (serine protease 23)
- PTHLH (parathyroid hormone like hormone)
- RAB22A (RAB22A, member RAS oncogene family)
- RAB27B (RAB27B, member RAS oncogene family)
- RAB30 (RAB30, member RAS oncogene family)
- RAET1E (retinoic acid early transcript 1E)
- RAET1G (retinoic acid early transcript 1G)
- RC3H2 (ring finger and CCCH-type domains 2)
- REEP3 (receptor accessory protein 3)
- RP1 (RP1 axonemal microtubule associated)
- RUFY2 (RUN and FYVE domain containing 2)
- S100A2 (S100 calcium binding protein A2)
- SAMD9 (sterile alpha motif domain containing 9)
- SLFN5 (schlafen family member 5)
- SMURF2 (SMAD specific E3 ubiquitin protein ligase 2)
- SPAG1 (sperm associated antigen 1)
- SPOCD1 (SPOC domain containing 1)
- SRGAP1 (SLIT-ROBO Rho GTPase activating protein 1)
- STAM2 (signal transducing adaptor molecule 2)
- STK17A (serine/threonine kinase 17a)
- TGFB2 (transforming growth factor beta 2)
- TMF1 (TATA element modulatory factor 1)
- TMOD3 (tropomodulin 3)
- TMPRSS7 (transmembrane serine protease 7)
- TMTC3 (transmembrane O-mannosyltransferase targeting cadherins 3)
- TRIP11 (thyroid hormone receptor interactor 11)
- UEVLD (UEV and lactate/malate dehyrogenase domains)
- VEPH1 (ventricular zone expressed PH domain containing 1)
- ZBTB38 (zinc finger and BTB domain containing 38)
- ZNF148 (zinc finger protein 148)
- ZNF860 (zinc finger protein 860)
